Gene set: Inappropriate Sinus Tachycardia
Species: Homo sapiens
Database: Enrichr library Rare Diseases AutoRIF ARCHS4 Predictions
Set type: genes associated with a disease
Resource: https://amp.pharm.mssm.edu/geneshot/

Genes (200):
AP5Z1, DTX2, DHX37, UBTD1, TPCN1, MAP3K11, RAB5C, NCLN, REXO1, FASTK, NACC1, CDC37, ZDHHC5, IRAK1, A4GALT, MED25, TRIM28, RAB1B, SLC8B1, TMEM63B, SURF4, AGPAT2, TSPAN4, PLCB3, ANAPC2,
CTSA, NR1H2, MAPKAPK2, HS1BP3, TPD52L2, MYO1C, PLEKHM2, CPTP, VAC14, PCYT2, UPF1, TPRA1, ABCD1, CHMP4B, SEC61A1, CORO1B, PPP6R1, PHRF1, RANGAP1, CAPG, DDX54, RHOT2, CENPB, MOGS, P4HB,
OGFR, SDF4, CCDC71, TOM1, ZNF865, EPN1, EIF3B, SLC38A10, AKT1, NAGLU, NIBAN2, CD81, CLUH, CEBPB, FBRS, BSG, PCNX3, ELL, SELENOO, NDOR1, TBC1D2, PFKL, PACSIN2, OGDH, FCGRT,
WDR81, STRN4, GNB2, HGS, MAN2B1, SBNO2, CTSZ, INTS1, TSPO, MGAT1, ACTN4, SZRD1, INPPL1, ACADVL, SLC27A4, ISOC2, STEAP3, LRRC59, FURIN, CLCN7, LMF2, RAB3IL1, CTSD, MAF1, EHD1,
SLC66A2, AP1B1, PPIF, PES1, TMBIM1, SLC39A13, LAMP1, MAFK, CARM1, DPP7, SLC25A10, XAB2, PIEZO1, TMEM259, ERF, HSD3B7, ATAD3A, KIAA2013, NPLOC4, SCAF1, PTBP1, AMDHD2, TAOK2, ADRM1, SQSTM1,
SLC4A2, EHD4, LASP1, OSGIN1, NUCB1, FBXW5, INF2, BCAP31, TNIP1, RNH1, WDR1, GRINA, SMARCD2, RAB35, CSNK1G2, DUS1L, SART1, RXRA, CLTB, DCAF15, PNPLA6, TMED9, TRAF7, ZNF787, BCL3,
GAK, CD151, TMEM127, EIF4G1, EML3, TICAM1, ADAM15, PLXNB2, NECTIN2, MGAT4B, PPP1R12C, FHOD1, ANXA11, CAPNS1, MYBBP1A, GPR108, GPAA1, LMNA, CLPTM1, TMEM250, APH1A, SLC12A7, UNC93B1, TRIP10, AKT1S1,
ESRRA, LONP1, NELFB, HM13, CAST, SMG5, CAPN1, TTC7A, ZNF598, SORBS3, CAPN15, METRNL, RPS6KA4, GAA, LRP10, TNFRSF1A, U2AF2, DLST, KLF16, FLII, RER1, GANAB, CHPF2, BAX, DNM2
